# peroxisome biogenesis disorder 14B

Organism: Rattus norvegicus
Source: Rat Genome Database disease ontology annotations
Evidence codes: ISO sequence orthology

A peroxisome biogenesis disorder that is characterized clinically by mild intellectual disability, congenital cataracts, progressive hearing loss, and polyneuropathy and that has material basis in homozygous mutation in the PEX11B gene on chromosome 1q21.

Genes annotated directly (1):
- Pex11b (peroxisomal biogenesis factor 11 beta): ISO from OMIM; ISO from ClinVar PMID:25741868

Identifier: DOID:0081274
Synonyms: PEX11B-RELATED CONDITION; PEX14B
Parent terms: is a autosomal recessive disease; is a Peroxisome Biogenesis Disorder, Complementation Group 14
